HIST1H2AE
Homo sapiens, miEAA, NPInter mature

microRNAs (2):
- hsa-miR-221-3p
- hsa-miR-628-3p
